SBK
Homo sapiens, Harmonizome dataset Kinase Library Serine Threonine Kinome Atlas

SH3 domain binding kinase 1.  (NCBI Entrez Gene Database, 388228)

Set type: kinase
Association: substrate-kinase associations from high-thorughput phosphoproteomics data
Measurement: protein phosphorylation by PSPA

Genes (100):
CDK13 PPP1R1A PPP1R1C PPP1R1B C11orf58 HUWE1 TNNI3 EPS8L2 EPS8L3 EXO1 CTR9 MATR3 OSBPL5 NCOR1 SPEN SPEG DAB2IP TRA2B ANKRD34A SCAF1 TAL1 KMT2B MACF1 TTN SACK1G
PARP8 SH2B2 SASH3 MYO18A CDKL5 TAF15 TNIK RASD2 SHROOM1 TMEM40 HR DLC1 CREBZF CENPA SRMS PHRF1 REXO1 IRF8 MAD2L1BP ERBIN DEPDC5 PHLPP2 RPL15 SNRK PAN3
SHANK1 BAIAP2L2 FASN FBP1 DVL2 EEF1G CCAR2 SPOP TP53BP1 RARG ZC3H13 CYS1 LYL1 MS4A1 UNKL CDC42EP1 SMARCC2 SMARCC1 SCRIB LRRC1 MLXIPL MAP2 MYCBP2 PHLPP1 C4orf54
ATOSB SOBP ZNF318 MAP4K5 CLEC2L ALDH1A3 MAP3K2 MAP3K1 SETD2 WAC MAST4 TRPM7 PPFIBP1 IRF2BPL ASAP3 SRRM1 SRRM2 SLC38A12 TFAP2A TFAP2C TFAP2B TFAP2E IRF2BP2 IRF2BP1 PRDM1
